Organism: Drosophila melanogaster
Source: Alliance of Genome Resources curated wild-type expression

Genes expressed here (2):
- His3: (gastrula stage, RNA in situ) PMID:11884612
- mod (modulo): (embryonic stage 8, immunohistochemistry) PMID:1425581; (embryonic stage 10, immunohistochemistry) PMID:1425581; 1 more

Structure: mitotic domain 5
Large, bilaterally paired mitotic domain of the embryo lying on the dorsolateral surface immediately anterior to the cephalic furrow and on the contiguous anterior face of the cephalic furrow.
Identifier: FBbt:00000064
Parent terms: is a mitotic domain; part of stage 8 embryo
